Organism: Homo sapiens
Source: MSigDB 2026.2.Hs, GO molecular function

Members (16):
ALG5, B3GLCT, EPM2A, GYG1, GYG2, GYS1, GYS2, POGLUT1, POGLUT2, POGLUT3, UGCG, UGGT1, UGGT2, UGT2B7, UGT3A1, UGT3A2

Gene list: GOMF_UDP_GLUCOSYLTRANSFERASE_ACTIVITY
UDP-glucosyltransferase activity
Exact source: GO:0035251
